Organism: Caenorhabditis elegans
Source: WormEnrichr library RNAi Phenotypes WormBase 2018
Set type: genes associated with a phenotype

Genes (41):
aph-1, bet-1, cgh-1, egl-18, fbf-1, fbf-2, gld-1, glp-1, hmp-2, hus-1, ikb-1, lag-1, let-92, lin-35, lin-44, mab-5, mel-26, mig-5, mom-2, par-1, par-3, par-6, pdi-2, pos-1, puf-8,
R05D3.8, rab-5, rab-7, rbpl-1, rfp-1, sel-8, sem-5, set-16, smo-1, sup-17, sur-2, sur-6, vps-18, W03C9.5, xpa-1, xpg-1

Gene set: population fitness variant WBPhenotype:0002118
